Gene set: PMC2688755__F2
Species: Homo sapiens
Database: Harmonizome dataset PFOCR Pathway Figure Associations 2024
Description: Network of Conserved Damage Survival Pathways Revealed by a Genomic RNAi Screen (Pathway Figure Optical Character Recognition, )
Study: PMC2688755
Link: https://pfocr.wikipathways.org/figures/PMC2688755__F2.html
Set type: pathway
Association: protein-pathway associations extracted from figures in published literature
Measurement: association by literature curation

Genes (10):
- FANCD2 (FA complementation group D2)
- PCNA (proliferating cell nuclear antigen)
- FEN1 (flap structure-specific endonuclease 1)
- RPS3 (ribosomal protein S3)
- POLE (DNA polymerase epsilon, catalytic subunit)
- BRCA2 (BRCA2 DNA repair associated)
- ATM (ATM serine/threonine kinase)
- ATR (ATR checkpoint kinase)
- TDG (thymine DNA glycosylase)
- H2AX (H2A.X variant histone)
